Organism: Mus musculus
Source: miEAA, miRWalk Pathways mature

microRNAs (3):
- mmu-miR-9-5p
- mmu-miR-223-3p
- mmu-miR-17-5p

microRNA set: WP567 Eukaryotic Transcription Initiation
